# positive regulation of biomineral tissue development (GO:0070169)

Organism: Mus musculus
Source: miEAA, GO Annotations indirect mature

microRNAs (1):
- mmu-miR-155-5p
